Organism: Caenorhabditis elegans
Source: WormBase phenotype annotations

Genes whose perturbation gives this phenotype (357):
- abcf-1: (RNAi) WBPaper00038381
- aco-2: (RNAi) WBPaper00038381
- acs-1: (RNAi) WBPaper00038381
- act-4: (RNAi) WBPaper00038381
- algn-11: (RNAi) WBPaper00045573
- algn-2: (RNAi) WBPaper00038381; (RNAi) WBPaper00045573
- alh-3: (allele) WBPaper00055896
- apb-1: (RNAi) WBPaper00038381
- apc-1: (RNAi) WBPaper00038381
- apc-11: (RNAi) WBPaper00038381
- apc-2: (RNAi) WBPaper00038381
- aps-3: (RNAi) WBPaper00038381
- asb-1: (RNAi) WBPaper00038381
- atad-3: (RNAi) WBPaper00038381
- atln-1: (RNAi) WBPaper00038381
- atp-2: (RNAi) WBPaper00038381
- B0041.9: (RNAi) WBPaper00038381
- B0250.19: (RNAi) WBPaper00038381
- bath-44: (RNAi) WBPaper00038381
- bcas-2: (RNAi) WBPaper00038381
- bud-13: (RNAi) WBPaper00038381
- bud-31: (RNAi) WBPaper00038381
- byn-1: (RNAi) WBPaper00038381
- C01B9.1: (RNAi) WBPaper00038381
- C03H5.10: (RNAi) WBPaper00038381
- C05C8.7: (RNAi) WBPaper00038381
- C14C11.4: (RNAi) WBPaper00038381
- C16A3.11: (RNAi) WBPaper00038381
- C36A4.4: (RNAi) WBPaper00038381
- C47G2.3: (RNAi) WBPaper00038381
- C49A9.9: (RNAi) WBPaper00038381
- cars-1: (RNAi) WBPaper00038381
- cbp-1: (RNAi) WBPaper00038381
- cdc-25.1: (RNAi) WBPaper00038381
- cdk-1: (RNAi) WBPaper00038381
- ced-3: (RNAi) WBPaper00038381
- chc-1: (RNAi) WBPaper00038381
- chs-1: (RNAi) WBPaper00038381
- cki-1: (RNAi) WBPaper00006209
- clec-208: (RNAi) WBPaper00038381
- cmd-1: (RNAi) WBPaper00038381
- cmtr-1 (Cap-specific mRNA (nucleoside-2'-O-)-methyltransferase 1): (RNAi) WBPaper00038381
- cogc-2: (RNAi) WBPaper00038381
- cogc-4: (RNAi) WBPaper00038381
- col-131: (RNAi) WBPaper00038381
- copd-1: (RNAi) WBPaper00038381
- cpsf-1: (RNAi) WBPaper00038381
- cra-1: (RNAi) WBPaper00038381
- csn-2: (RNAi) WBPaper00038381
- csn-6: (RNAi) WBPaper00038381
- ctps-1: (RNAi) WBPaper00038381
- cyb-3: (RNAi) WBPaper00038381
- czw-1: (RNAi) WBPaper00038381
- D1007.20: (RNAi) WBPaper00038381
- dad-1: (RNAi) WBPaper00038381
- dars-1: (RNAi) WBPaper00038381
- ddl-1: (RNAi) WBPaper00038381
- dgtr-1: (RNAi) WBPaper00038381
- dhc-1: (RNAi) WBPaper00038381
- dhgd-1: (allele) WBPaper00055896
- dlc-1: (RNAi) WBPaper00038381
- dut-1: (RNAi) WBPaper00038381
- dvc-1: (RNAi) WBPaper00038381
- dyn-1 (Dynamin): (RNAi) WBPaper00038381
- E02H9.3: (RNAi) WBPaper00038381
- ect-2: (RNAi) WBPaper00038381
- eef-1A.1: (RNAi) WBPaper00038381
- eef-1G: (RNAi) WBPaper00038381
- eftu-2: (RNAi) WBPaper00038381
- egg-3: (RNAi) WBPaper00038381
- egl-45: (RNAi) WBPaper00038381
- eif-1: (RNAi) WBPaper00038381
- eif-2Bdelta (Translation initiation factor eIF2B subunit delta): (RNAi) WBPaper00038381
- eif-2beta: (RNAi) WBPaper00038381
- eif-2gamma (protein-synthesizing GTPase): (RNAi) WBPaper00038381
- eif-3.B: (RNAi) WBPaper00038381
- eif-3.C: (RNAi) WBPaper00038381
- eif-3.I: (RNAi) WBPaper00038381
- elt-2: (RNAi) WBPaper00038381
- emb-1: (RNAi) WBPaper00038381
- erfa-1: (RNAi) WBPaper00038381
- erfa-3: (RNAi) WBPaper00038381
- erh-2 (Enhancer of rudimentary homolog 2): (RNAi) WBPaper00038381
- exos-9: (RNAi) WBPaper00038381
- F01G10.9: (RNAi) WBPaper00038381
- F09A5.11: (allele) WBPaper00055896
- F09A5.15: (allele) WBPaper00055896; (RNAi) WBPaper00055896
- F09A5.3 (uncharacterized protein): (allele) WBPaper00055896
- F15D3.4: (RNAi) WBPaper00038381
- F21D12.2: (RNAi) WBPaper00038381
- F21D5.7 (Signal recognition particle 54 kDa protein): (RNAi) WBPaper00038381
- F26C11.3: (RNAi) WBPaper00038381
- F28C6.11: (RNAi) WBPaper00038381
- F28D1.13: (RNAi) WBPaper00038381
- F29G6.1: (RNAi) WBPaper00038381
- F32D8.13: (RNAi) WBPaper00038381
- F32D8.5 (Transmembrane protein 70 homolog, mitochondrial): (RNAi) WBPaper00038381
- F36H1.17: (allele) WBPaper00055896
- F37C12.14: (RNAi) WBPaper00038381
- F38A1.8: (RNAi) WBPaper00038381
- F54E7.11: (RNAi) WBPaper00038381
- F59E12.17: (RNAi) WBPaper00038381
- fasn-1: (RNAi) WBPaper00038381
- fbxb-72: (RNAi) WBPaper00038381
- fib-1: (RNAi) WBPaper00038381
- gars-1: (RNAi) WBPaper00038381
- gfat-2: (RNAi) WBPaper00038381
- ggtb-1: (RNAi) WBPaper00038381
- gld-1 (Female germline-specific tumor suppressor gld-1): (RNAi) WBPaper00038381
- glp-4 (Valine--tRNA ligase): (RNAi) WBPaper00038381
- H06I04.8: (RNAi) WBPaper00038381
- H06I04.9: (RNAi) WBPaper00038381
- his-47: (RNAi) WBPaper00038381
- his-57: (RNAi) WBPaper00038381
- his-61: (RNAi) WBPaper00038381
- his-65 (Histone H2A): (RNAi) WBPaper00038381
- his-68: (RNAi) WBPaper00038381
- hmg-3: (RNAi) WBPaper00038381
- hmgr-1: (RNAi) WBPaper00038381
- hmgs-1: (RNAi) WBPaper00038381
- hrpr-1: (RNAi) WBPaper00038381
- hsp-1: (RNAi) WBPaper00038381
- hsp-4: (RNAi) WBPaper00038381
- iff-1: (RNAi) WBPaper00038381
- ifg-1: (RNAi) WBPaper00038381; (RNAi) WBPaper00031847
- ify-1: (RNAi) WBPaper00038381
- imb-3: (RNAi) WBPaper00038381
- inx-14: (RNAi) WBPaper00038381
- inx-8: (RNAi) WBPaper00038381
- inx-9: (RNAi) WBPaper00038381
- itr-1: (RNAi) WBPaper00038381
- K07C5.12: (RNAi) WBPaper00038381
- K07F5.14: (RNAi) WBPaper00038381
- K11H12.12 (ncRNA): (RNAi) WBPaper00038381
- K11H12.13: (RNAi) WBPaper00038381
- kars-1 (Lysine--tRNA ligase): (RNAi) WBPaper00038381
- lars-1: (RNAi) WBPaper00038381
- let-526: (RNAi) WBPaper00038381
- let-607: (RNAi) WBPaper00038381
- let-70: (RNAi) WBPaper00038381
- let-765 (Protein strawberry notch homolog): (RNAi) WBPaper00038381
- let-767: (RNAi) WBPaper00038381
- lin-3: (RNAi) WBPaper00038381
- lpd-2: (RNAi) WBPaper00038381
- lpd-7 (Pescadillo homolog): (RNAi) WBPaper00038381
- lpin-1: (RNAi) WBPaper00038381
- lsm-5: (RNAi) WBPaper00038381
- mat-3: (RNAi) WBPaper00038381
- mcm-6: (RNAi) WBPaper00038381
- mdt-15: (RNAi) WBPaper00038381
- mdt-17: (RNAi) WBPaper00038381
- mdt-18: (RNAi) WBPaper00038381
- mek-2 (Dual specificity mitogen-activated protein kinase kinase mek-2): (RNAi) WBPaper00038381
- mir-250: (allele) WBPaper00055896
- mir-35: (allele) WBPaper00055896
- mir-36: (allele) WBPaper00055896
- mir-37: (allele) WBPaper00055896
- mir-38: (allele) WBPaper00055896
- mir-39: (allele) WBPaper00055896
- mir-40: (allele) WBPaper00055896
- mir-41: (allele) WBPaper00055896
- mir-51: (allele) WBPaper00055896; (RNAi) WBPaper00055896
- mir-54: (allele) WBPaper00055896; (RNAi) WBPaper00055896
- mir-55 (ncRNA): (allele) WBPaper00055896; (RNAi) WBPaper00055896
- mir-56: (allele) WBPaper00055896; (RNAi) WBPaper00055896
- mir-61: (allele) WBPaper00055896; (RNAi) WBPaper00055896
- mir-72: (allele) WBPaper00055896; (RNAi) WBPaper00055896
- mog-5: (RNAi) WBPaper00038381
- mpk-1: (RNAi) WBPaper00038381
- mrpl-47: (RNAi) WBPaper00038381
- mrps-10: (RNAi) WBPaper00038381
- mup-2: (RNAi) WBPaper00038381
- mup-4: (RNAi) WBPaper00038381
- nars-1: (RNAi) WBPaper00038381
- ned-8: (RNAi) WBPaper00038381
- nhr-112 (Nuclear receptor domain-containing protein): (RNAi) WBPaper00038381
- nkb-1: (RNAi) WBPaper00038381
- nmy-2: (RNAi) WBPaper00038381
- noah-2: (RNAi) WBPaper00038381
- nol-56 (Nucleolar protein 56): (RNAi) WBPaper00038381
- npp-10: (RNAi) WBPaper00038381
- npp-20: (RNAi) WBPaper00038381
- npp-7: (RNAi) WBPaper00038381
- nspb-1: (RNAi) WBPaper00038381
- nspb-2: (RNAi) WBPaper00038381
- nspb-3: (RNAi) WBPaper00038381
- nspb-4: (RNAi) WBPaper00038381
- nspb-5: (RNAi) WBPaper00038381
- nssp-34: (RNAi) WBPaper00038381
- ooc-4: (allele) WB:WBVar00144546
- osgn-1: (RNAi) WBPaper00038381
- ostb-1: (RNAi) WBPaper00038381
- pap-1: (RNAi) WBPaper00038381
- pat-3: (RNAi) WBPaper00038381
- pat-4: (RNAi) WBPaper00038381
- pcf-11: (RNAi) WBPaper00038381
- pcn-1 (Proliferating cell nuclear antigen): (RNAi) WBPaper00038381
- pdha-1: (RNAi) WBPaper00038381
- perm-1: (RNAi) WBPaper00038381
- perm-2 (uncharacterized protein): (RNAi) WBPaper00038381
- perm-5: (RNAi) WBPaper00038381
- pes-8: (RNAi) WBPaper00038381
- pigb-1: (RNAi) WBPaper00038381
- pitp-1: (RNAi) WBPaper00038381
- plc-1: (RNAi) WBPaper00038381
- plrg-1 (Pleiotropic regulator 1): (RNAi) WBPaper00038381
- pnk-1: (RNAi) WBPaper00038381
- pod-1: (RNAi) WBPaper00038381
- pop-1: (RNAi) WBPaper00038381
- pqn-42: (allele) WBPaper00055896
- prp-19: (RNAi) WBPaper00038381
- prp-38: (RNAi) WBPaper00038381
- prp-4: (RNAi) WBPaper00038381
- prp-8 (Pre-mRNA-splicing factor 8 homolog): (RNAi) WBPaper00038381
- puf-3: (RNAi) WBPaper00038381
- R09E10.6: (RNAi) WBPaper00038381
- R151.11: (RNAi) WBPaper00038381
- R151.12: (RNAi) WBPaper00038381
- R151.13: (RNAi) WBPaper00038381
- R186.3: (RNAi) WBPaper00038381
- R186.8: (RNAi) WBPaper00038381
- rab-11.1: (RNAi) WBPaper00038381
- rab-5: (RNAi) WBPaper00038381
- rab-6.2: (RNAi) WBPaper00038381
- ran-1: (RNAi) WBPaper00038381
- ran-2: (RNAi) WBPaper00038381
- rars-1 (putative arginine--tRNA ligase, cytoplasmic): (RNAi) WBPaper00038381
- rbx-1: (RNAi) WBPaper00038381
- rei-2: (RNAi) WBPaper00038381
- rga-3: (RNAi) WBPaper00038381
- rho-1: (RNAi) WBPaper00038381
- rig-6: (RNAi) WBPaper00038381
- rike-1: (RNAi) WBPaper00038381
- rmd-1: (RNAi) WBPaper00038381
- rme-8: (RNAi) WBPaper00038381
- rnr-1: (RNAi) WBPaper00038381
- rnr-2: (RNAi) WBPaper00038381
- rpb-11: (RNAi) WBPaper00038381
- rpb-2 (DNA-directed RNA polymerase II subunit RPB2): (RNAi) WBPaper00038381
- rpc-25: (RNAi) WBPaper00038381
- rpl-10a: (RNAi) WBPaper00038381
- rpl-10L (Large ribosomal subunit protein uL16): (RNAi) WBPaper00038381
- rpl-11.1: (RNAi) WBPaper00038381
- rpl-12: (RNAi) WBPaper00038381
- rpl-13: (RNAi) WBPaper00038381
- rpl-14: (RNAi) WBPaper00038381
- rpl-15: (RNAi) WBPaper00038381
- rpl-17 (Large ribosomal subunit protein uL22): (RNAi) WBPaper00038381
- rpl-18: (RNAi) WBPaper00038381
- rpl-18A: (RNAi) WBPaper00038381
- rpl-19: (RNAi) WBPaper00038381
- rpl-21: (RNAi) WBPaper00038381
- rpl-22: (RNAi) WBPaper00038381
- rpl-23: (RNAi) WBPaper00038381
- rpl-23A.2: (RNAi) WBPaper00038381
- rpl-26: (RNAi) WBPaper00038381
- rpl-3: (RNAi) WBPaper00038381
- rpl-30: (RNAi) WBPaper00038381
- rpl-31: (RNAi) WBPaper00038381
- rpl-35: (RNAi) WBPaper00038381
- rpl-36: (RNAi) WBPaper00038381
- rpl-39: (RNAi) WBPaper00038381
- rpl-4: (RNAi) WBPaper00038381
- rpl-5: (RNAi) WBPaper00038381
- rpl-6: (RNAi) WBPaper00038381
- rpl-7: (RNAi) WBPaper00038381
- rpl-7A: (RNAi) WBPaper00038381
- rpl-8: (RNAi) WBPaper00038381
- rpl-9: (RNAi) WBPaper00038381
- rplp-0: (RNAi) WBPaper00038381
- rpn-6.1: (RNAi) WBPaper00038381
- rps-10: (RNAi) WBPaper00038381
- rps-11: (RNAi) WBPaper00038381
- rps-12: (RNAi) WBPaper00038381
- rps-13: (RNAi) WBPaper00038381
- rps-14: (RNAi) WBPaper00038381
- rps-15: (RNAi) WBPaper00038381
- rps-17: (RNAi) WBPaper00038381
- rps-19: (RNAi) WBPaper00038381
- rps-20: (RNAi) WBPaper00038381
- rps-21: (RNAi) WBPaper00038381
- rps-23: (RNAi) WBPaper00038381
- rps-24: (RNAi) WBPaper00038381
- rps-26: (RNAi) WBPaper00038381
- rps-27A: (RNAi) WBPaper00038381
- rps-28: (RNAi) WBPaper00038381
- rps-3A: (RNAi) WBPaper00038381
- rps-5: (RNAi) WBPaper00038381
- rps-6: (RNAi) WBPaper00038381
- rps-7: (RNAi) WBPaper00038381
- rps-8: (RNAi) WBPaper00038381
- rps-9: (RNAi) WBPaper00038381
- rrsr-1: (RNAi) WBPaper00038381
- sam-4: (RNAi) WBPaper00038381
- sca-1: (RNAi) WBPaper00038381
- sec-23: (RNAi) WBPaper00038381
- sec-24.2: (RNAi) WBPaper00038381
- sec-5: (RNAi) WBPaper00038381
- sel-11: (allele) WBPaper00055896
- skp-1: (RNAi) WBPaper00038381
- sna-3: (RNAi) WBPaper00038381
- snr-2: (RNAi) WBPaper00038381
- snr-4: (RNAi) WBPaper00038381
- snr-5: (RNAi) WBPaper00038381
- snr-7: (RNAi) WBPaper00038381
- spcs-1: (RNAi) WBPaper00038381
- spg-7 (AFG3-like protein spg-7): (RNAi) WBPaper00038381
- spin-2: (RNAi) WBPaper00038381
- spk-1: (RNAi) WBPaper00038381
- spl-1: (RNAi) WBPaper00005941
- sptf-3: (allele) WBPaper00040151
- srpa-68: (RNAi) WBPaper00038381
- syf-1: (RNAi) WBPaper00038381
- syf-3: (RNAi) WBPaper00038381
- syx-5: (RNAi) WBPaper00038381
- T02H6.11: (RNAi) WBPaper00038381
- T04A8.7: (RNAi) WBPaper00038381
- T05G5.17: (RNAi) WBPaper00038381
- T07A9.14: (RNAi) WBPaper00038381
- T26G10.1: (RNAi) WBPaper00038381
- tads-1: (RNAi) WBPaper00038381
- tag-307: (RNAi) WBPaper00038381
- teg-4: (RNAi) WBPaper00038381
- thoc-2: (RNAi) WBPaper00038381
- timm-23: (RNAi) WBPaper00038381
- tkr-3 (G-protein coupled receptors family 1 profile domain-containing protein): (RNAi) WBPaper00038381
- tomm-40: (RNAi) WBPaper00038381
- tost-1: (RNAi) WBPaper00038381
- tpst-2: (RNAi) WBPaper00038381
- trcs-1: (RNAi) WBPaper00038381
- ttr-14: (RNAi) WBPaper00038381
- txdc-9: (RNAi) WBPaper00038381
- ubq-1: (RNAi) WBPaper00038381
- ubq-2: (RNAi) WBPaper00038381
- ucr-1: (RNAi) WBPaper00038381
- unc-32: (RNAi) WBPaper00038381
- unc-45: (RNAi) WBPaper00038381
- uri-1: (RNAi) WBPaper00038381
- utp-14: (RNAi) WBPaper00038381
- vab-15 (Homeobox protein vab-15): (RNAi) WBPaper00038381
- vha-11: (RNAi) WBPaper00038381
- vha-12: (RNAi) WBPaper00038381
- vha-17 (V-type proton ATPase subunit e): (RNAi) WBPaper00038381
- vps-4: (RNAi) WBPaper00038381
- vtip-1: (RNAi) WBPaper00038381
- Y24D9A.10: (RNAi) WBPaper00038381
- Y24D9A.9: (RNAi) WBPaper00038381
- Y48G8AL.7: (RNAi) WBPaper00038381
- Y51A2A.4: (RNAi) WBPaper00038381
- Y51H7C.41: (RNAi) WBPaper00038381
- Y54G2A.15: (RNAi) WBPaper00038381
- Y57G7A.5: (RNAi) WBPaper00038381
- Y62F5A.14: (allele) WBPaper00055896
- Y62F5A.15: (allele) WBPaper00055896
- Y62F5A.9: (allele) WBPaper00055896
- ykt-6: (RNAi) WBPaper00038381; (RNAi) WBPaper00045573
- ZC434.4: (RNAi) WBPaper00038381

Phenotype: oocyte number decreased
A decreased number of celullarized haploid female germ cells (oocytes) are present in the gonad compared to control.
Identifier: WBPhenotype:0001944
Parent terms: is a oogenesis variant; is a oocyte morphology variant
